Organism: Canis lupus familiaris
Source: Gene Ontology annotations
Aspect: cellular component
Evidence codes: IBA biological aspect of ancestor; IEA electronic annotation; ISS sequence or structural similarity

Genes annotated directly (5):
- AMIGO1 (adhesion molecule with Ig like domain 1): is active in, IBA | located in, IEA
- KCNA2 (potassium voltage-gated channel subfamily A member 2): located in, ISS
- KCNB1 (potassium voltage-gated channel subfamily B member 1): is active in, IBA | located in, IEA
- KCNB2 (potassium voltage-gated channel subfamily B member 2): located in, ISS
- KCNC2 (potassium voltage-gated channel subfamily C member 2): is active in, IBA | located in, IEA

Genes annotated directly: located in, IEA (10):
- SLC6A2 (solute carrier family 6 member 2)
- SLC4A8 (solute carrier family 4 member 8)
- DAB2IP (DAB2 interacting protein)
- KCNC3 (potassium voltage-gated channel subfamily C member 3)
- CD22 (CD22 molecule)
- KCNC4 (potassium voltage-gated channel subfamily C member 4)
- KCNC1 (potassium voltage-gated channel subfamily C member 1)
- CADM2 (cell adhesion molecule 2)
- FLRT1 (fibronectin leucine rich transmembrane protein 1)
- KCNE3 (potassium voltage-gated channel subfamily E regulatory subunit 3)

GO term: neuronal cell body membrane
The plasma membrane of a neuron cell body - excludes the plasma membrane of cell projections such as axons and dendrites.
Identifier: GO:0032809
Synonyms: neuron cell body membrane; neuronal cell soma membrane
Parent terms: is a cell body membrane; part of neuronal cell body
